ipf
Homo sapiens, Harmonizome dataset GeneRIF Biological Term Annotations

Chronic and progressive fibrosis of the lung parenchyma of unknown cause. (Experimental Factor Ontology, EFO_0000768)

Set type: biological term
Association: gene-biological term associations from literature-supported statements describing functions of genes
Measurement: association by literature curation

Genes (53):
AKT1 ANGPT1 ANGPT2 ARG1 ATF4 ATF6 CAV1 CCL2 CCN2 CCNA2 CD28 CR1 CSF1 CXCL13 DEFA3 DEFA4 EDN1 EGFR FAS FCGR2A FHIT FOXO3 GTF2H2 IFNG IL11
IL1B IL1RN IL6 IL6ST LOXL2 MIR210 MIR326 MMP8 NOX4 PDE6G PPARG PTGS2 S100A9 SERPINE1 SFTPA1 SFTPA2 SGPP1 SHH SOCS1 TEK TGFB1 TGFBR1 TLR3 TP63 TRB
WT1 XBP1 YY1
